microRNA set: CAGCGCG
Species: Gallus gallus
Database: miEAA, miRBase Seed family mature

microRNAs (1):
gga-miR-7477-5p
